# CENPT (centromere protein T)

Organism: Homo sapiens
Source: ChEA3, ARCHS4 co-expression library
Content: the 300 genes whose expression follows the factor's most closely across public RNA-seq samples

Co-expressed genes (300):
RHOT2, TMEM259, ACRBP, LY6G6F, SNRNP70, TRABD, TREML1, LENG8, AQP10, MIGA2, MINK1, SCGB1C2, GRAP2, PTCRA, SF3A2, ITGA2B, DDX11L9, DDX11L2, CMTM5, NAT8B, TAGLN2, ABHD17A, RAB37, GP6, FERMT3,
RUFY1, GP1BA, WBP2, GP9, PTPN18, CXCR2P1, P2RX1, TUBB1, MAX, ANAPC2, MIR1199, CAVIN2, SCGB1C1, CLASRP, CCND3, EMID1, DDX11L10, TAF1C, CABP5, RAB11B, ALOX12, GIGYF1, TUBA8, RASGRP2, RGS18,
MAPK8IP3, PPBPP2, RASA3, NT5M, CPSF1, FAM193B, DPP7, MAP3K7CL, HDAC10, LGALS12, CCNL2, CLEC1B, SMIM5, LMF2, GFI1B, ARHGEF1, PTGS1, NFE2, SELP, PPBP, RALY, DDX11L1, TNFSF4, USP20, MAN2C1,
ARFGAP1, IKBKG, TELO2, MARCHF2, PF4V1, UNC13D, GSTA6P, DCAF15, MOB2, ULK3, NDOR1, CFAP161, STRN4, PILRB, RGS10, ACAP3, CTSA, SHARPIN, KIFC2, PFKL, PPP6R1, PTP4A2P2, ACADVL, MMD, TRAPPC1,
SLC75A1, WASH6P, ESAM, MIB2, SH3GLB2, INO80E, PPP1R12C, GGTA1P, ARHGAP4, SEPTIN5, KIF28P, EML3, WASH7P, ZNF185, TBKBP1, CHTF18, CARD19, KAT2A, OAZ1, SLC44A2, CAPN1, HMGB3P12, DGKZ, H2AC6, HMG20B,
ARPC1B, SPSB3, BIN2, MED15, LDLRAP1, LIMS1, SLC39A3, AKAP8L, NAPA, PIEZO1, UBL4A, TMEM40, SMOX, FASTK, GLI4, WASH2P, STXBP2, PF4, TSPAN32, SDF4, AP2M1, LYL1, INF2, TLE5, ENGASE,
PYCR2, CPNE5, ZYX, BEND2, ARHGAP45, DAPP1, DDX11L16, RSU1, TUBGCP6, TPST2, RNF166, BSG, PEAR1, TRMT1, RHPN1, AGPAT1, SRRT, AP1G2, E2F6P4, CETP, HLA-E, UBXN11, INPPL1, LIMD2, SGSM3,
RBM42, CLCN7, XAB2, TMEM91, TRIM40, GRK2, SUN2, GP1BB, CYB5R3, MFAP3L, CDK5RAP3, MEPCE, TGFB1, CHMP6, TMC6, TSPAN33, SLFN14, MINDY1, RRM2P3, WDR6, TBC1D10C, TMC8, ATP13A1, REXO1, NUCB1,
YIF1B, TYK2, GPR55, WASH3P, IDUA, NEURL4, FBXW5, SNN, NT5C3A, FRMD3, POLD1, TEPSIN, SPX, DNM2, ENKUR, GRK6, FAXDC2, AGBL5, POLRMT, PBXIP1, CDKN2D, MFNG, PRKAR2B, PRKCSH, GATA1,
TACC3, EIF2AK1, LRCH4, ARRDC1, HEXIM2, CDC37, RAVER1, SF1, PKN1, SYMPK, RGS6, ACIN1, INKA1, BTBD2, ZMIZ2, WDR1, TMEM140, CSNK1G2, HGS, PDLIM7, XK, MAF1, TMEM63A, GTPBP2, TSC2,
FBRS, CALCOCO1, TAOK2, NCK2, TLN1, SHKBP1, PLEKHO1, STUB1, OGFR, NPEPL1, MAN2A2, TRMT2A, MPP1, ZDHHC8, TP53I13, INTS1, ABLIM3, EDC4, ZNF692, RASAL3, CCDC92, PRR14, SRRM2, F13A1, PITPNM2,
PKD1P1, GMPR, UBA7, MFSD2B, ARL6IP4, ATXN2L, HDAC5, LZTR1, TNK2, ARHGAP6, MOGS, RNF167, DYTN, SH3BGRL2, ABCA7, WHAMMP2, R3HDM4, CXXC1, ATP2A3, ELOVL7, MED16, SIPA1, THEM5, ACAP1, INTS11
